# TOR1AIP1-related myopathy

Organism: Homo sapiens
Source: GenCC gene-disease validity submissions

Genes (1):
- TOR1AIP1 (torsin 1A interacting protein 1): definitive (autosomal recessive, ClinGen) PMID:24055652 PMID:24856141

Identifier: MONDO:0100582
